Organism: Danio rerio
Source: Alliance of Genome Resources curated wild-type expression
Aspect: zebrafish anatomy

Genes expressed here (8):
- bmp4 (bone morphogenetic protein 4): (Segmentation:20-25 somites, RNA in situ) PMID:23438903
- mef2cb (myocyte enhancer factor 2cb): (Segmentation:20-25 somites, RNA in situ) PMID:23438903; (Segmentation:10-13 somites, RNA in situ) PMID:25038045
- myh6 (myosin, heavy chain 6, cardiac muscle, alpha): (Segmentation:20-25 somites, RNA in situ) PMID:19607825
- myh7 (myosin heavy chain 7): (Segmentation:14-19 somites, RNA in situ) PMID:10821756; (Segmentation:20-25 somites, RNA in situ) PMID:19607825
- myl7 (myosin, light chain 7, regulatory): (Segmentation:10-13 somites, RNA in situ) PMID:24667151; (Segmentation:20-25 somites, RNA in situ) PMID:19607825; 2 more
- nkx2-5 (NK2 homeobox 5): (Segmentation:5-9 somites, RNA in situ) PMID:23903195; (Segmentation:10-13 somites, RNA in situ) PMID:25038045
- rbm24a (RNA binding motif protein 24a): (Segmentation:10-13 somites, RNA in situ) PMID:22011202
- snai1b (snail family zinc finger 1b): (Segmentation:10-13 somites, RNA in situ) PMID:24667151

Structure: myocardial precursor
Portion of tissue that will develop into the myocardium.
Identifier: ZFA:0005490
Parent terms: is a anatomical entity; is a portion of tissue; part of heart primordium
